# esophageal carcinoma

Organism: Xenopus laevis
Source: Alliance of Genome Resources disease annotations
Evidence codes: IEA electronic annotation

A esophageal cancer that has material basis in abnormally proliferating cells derives from epithelial cells.

Associated genes (13):
- acod1.L (aconitate decarboxylase 1 L homeolog): marker via orthology, IEA based on ACOD1 (Hsa)
- acod1.S (aconitate decarboxylase 1 S homeolog): marker via orthology, IEA based on ACOD1 (Hsa)
- akt1.L (AKT serine/threonine kinase 1 L homeolog): implicated via orthology, IEA based on AKT1 (Hsa)
- akt1.S (AKT serine/threonine kinase 1 S homeolog): implicated via orthology, IEA based on AKT1 (Hsa)
- grb7.L (growth factor receptor bound protein 7 L homeolog): marker via orthology, IEA based on GRB7 (Hsa)
- grb7.S (growth factor receptor bound protein 7 S homeolog): marker via orthology, IEA based on GRB7 (Hsa)
- htra1.L (htra serine peptidase 1 L homeolog): marker via orthology, IEA based on HTRA1 (Hsa)
- htra1.S (htra serine peptidase 1 S homeolog): marker via orthology, IEA based on HTRA1 (Hsa)
- jak2.L (Janus kinase 2 (a protein tyrosine kinase) L homeolog): implicated via orthology, IEA based on JAK2 (Hsa)
- jak2.S (Janus kinase 2 (a protein tyrosine kinase) S homeolog): implicated via orthology, IEA based on JAK2 (Hsa)
- slc7a5.L (solute carrier family 7 member 5 L homeolog): marker via orthology, IEA based on SLC7A5 (Hsa)
- slc7a5.S (solute carrier family 7 member 5 S homeolog): marker via orthology, IEA based on SLC7A5 (Hsa)
- stat3.L (signal transducer and activator of transcription 3 gene 1 L homeolog): implicated via orthology, IEA based on STAT3 (Hsa)

Further genes annotated to more specific terms (180):
efnb2.S, mmp9.2.L, arid1a.L, mmp9.2.S, ptgs2.L, pagr1.S, cxcl8a.L, pbx3.S, clptm1l.S, atm.L, tap2.L, ercc1.L, ehmt2.L, fgfr4.L, bcl2.L, slc16a10.L, setd5.S, mmp2.S, dcc.L, tert.L, mmp14.S, abl1.S, cyp19a1.L, pagr1.L, col14a1.L,
mmp9.S, bmi1.L, ehmt1.S, rictor.S, gstm1.S, chrna5.L, cxcr4.L, tp53.L, mmp3.L, map3k1.S, bmp6.L, lzts1.S, xpo1.L, ptch1.L, pbx3.L, axin1.L, spen.L, chrna7.S, sult1a1.S, ptgs2.S, kdm5b.S, kdm6a.S, slc16a10.S, tet2.S, dcc.S,
runx2.S, kdm4c.L, idh2.L, tet3.L, cbx8.L, azin1.L, axin1.S, cbx8.S, kat2b.S, kat2b.L, wrap53.L, abl1.L, vdr.S, fas.S, cyp1a1.S, casp8.L, xrcc1.L, socs1.S, cyp24a1.L, ctsb.L, emx2.S, fes.S, ca12.L, fubp1.L, calr.S,
runx1.L, gpx7.S, bmi1.S, map3k1.L, cyp26a1.L, bmp6.S, cyp1a1.L, fgfr4.S, kmt2c.S, col14a1.S, socs1.L, cdc5l.S, fanca.L, efnb2.L, ephb4.S, foxp1.S, cdkn2b.L, cyp26a1.S, foxa1.S, bcl2.S, erbb4.L, gpx7.L, ephb4.L, rictor.L, chrnb4.S,
tet3.S, slc1a5.L, kdm5b.L, arid1a.S, nos3.L, lzts1.L, junb.S, tp53.S, fes.L, kdm4c.S, ezh2.S, dab2ip.L, mmp14.L, kdr.L, gpx3.L, idh2.S, tet2.L, fap.L, ptprt.L, mbd4.L, kmt2c.L, kdr.S, dpp4.S, gstp1.L, ptch1.S,
chrna5.S, cxcl8a.S, cxcr4.S, chrnb4.L, emx2.L, fubp1.S, runx3.L, spen.S, mgmt.S, xpo1.S, kdm6a.L, cdkn2b.S, hoxb7.L, gstt1.L, erbb4.S, mmp1.S, fat1.L, ehmt1.L, kmt2d.L, junb.L, dpp4.L, xrcc1.S, msh2.L, gpx3.S, brca1.L,
mmp1.L, vdr.L, calr.L, egfr.S, setd5.L, runx3.S, cyp24a1.S, becn1.L, fat1.S, mgmt.L, egfr.L, tgfbr2.S, ezh2.L, brca2.L, ptprt.S, cdc5l.L, foxp1.L, tgfbr2.L, epb41l3.L, foxa1.L, dab2ip.S, hoxb7.S, ctsb.S, kmt2d.S, azin1.S,
mlh1.S, chrna7.L, runx1.S, runx2.L, slc1a5.S

Identifier: DOID:1107
Synonyms: cancer of esophagus; cancer of oesophagus; carcinoma of esophagus; carcinoma of oesophagus; esophageal carcinoma, somatic
Parent terms: is a carcinoma; is a esophageal cancer
Child terms with annotated genes: esophagus squamous cell carcinoma (159); esophagus adenocarcinoma (48)
